Gene set: MITONAFIDE
Species: Homo sapiens
Database: Harmonizome dataset DGIdb Drug Targets 2026
Link: https://dgidb.org/results?searchType=drug&searchTerms=MITONAFIDE
Set type: drug
Association: protein-drug associations by data aggregation and curation
Measurement: association by data aggregation

Genes (8):
- ERG (ETS transcription factor ERG)
- GLP1R (glucagon like peptide 1 receptor)
- FEN1 (flap structure-specific endonuclease 1)
- POLI (DNA polymerase iota)
- SMAD3 (SMAD family member 3)
- IDH1 (isocitrate dehydrogenase (NADP(+)) 1)
- GMNN (geminin DNA replication inhibitor)
- NFE2L2 (NFE2 like bZIP transcription factor 2)
